Organism: Homo sapiens
Source: Harmonizome dataset DISEASES Text-mining Gene-Disease Association Evidence Scores
Set type: disease
Association: gene-disease associations from automated text-mining of biomedical literature
Measurement: association by text-mining

Genes (93):
- TG (thyroglobulin)
- TRH (thyrotropin releasing hormone)
- TPO (thyroid peroxidase)
- LGALS3 (galectin 3)
- CALCA (calcitonin related polypeptide alpha)
- TSHR (thyroid stimulating hormone receptor)
- PTH (parathyroid hormone)
- STT3A (STT3 oligosaccharyltransferase complex catalytic subunit A)
- ZCCHC12 (zinc finger CCHC-type containing 12)
- SLC5A8 (solute carrier family 5 member 8)
- CERS5 (ceramide synthase 5)
- RET (ret proto-oncogene)
- ABR (ABR activator of RhoGEF and GTPase)
- AUH (AU RNA binding methylglutaconyl-CoA hydratase)
- SERINC5 (serine incorporator 5)
- SLC5A5 (solute carrier family 5 member 5)
- SULT1A3 (sulfotransferase family 1A member 3)
- GPR39 (G protein-coupled receptor 39)
- ADAT2 (adenosine deaminase tRNA specific 2)
- IGF1 (insulin like growth factor 1)
- LGALS3BP (galectin 3 binding protein)
- SEM1 (SEM1 26S proteasome subunit)
- RAB2A (RAB2A, member RAS oncogene family)
- TNFSF9 (TNF superfamily member 9)
- MMP23B (matrix metallopeptidase 23B)
- ST3GAL1 (ST3 beta-galactoside alpha-2,3-sialyltransferase 1)
- SULT1A4 (sulfotransferase family 1A member 4)
- GAGE1 (G antigen 1)
- GHSR (growth hormone secretagogue receptor)
- ICAM1 (intercellular adhesion molecule 1)
- GAGE12I (G antigen 12I)
- SPAG7 (sperm associated antigen 7)
- NKX2-1 (NK2 homeobox 1)
- LGALS7B (galectin 7B)
- THRB (thyroid hormone receptor beta)
- HAT1 (histone acetyltransferase 1)
- TMEM127 (transmembrane protein 127)
- IL6 (interleukin 6)
- NGDN (neuroguidin)
- KRT20 (keratin 20)
- HECA (HECA ribonucleoprotein granule regulator)
- SLC26A4 (solute carrier family 26 member 4)
- UST (uronyl 2-sulfotransferase)
- DIO2 (iodothyronine deiodinase 2)
- SERPINA7 (serpin family A member 7)
- UNG (uracil DNA glycosylase)
- NCAM1 (neural cell adhesion molecule 1)
- CRABP1 (cellular retinoic acid binding protein 1)
- HES2 (hes family bHLH transcription factor 2)
- PAX8 (paired box 8)
- OSCAR (osteoclast associated Ig-like receptor)
- TSPY10 (testis specific protein Y-linked 10)
- TSPY3 (testis specific protein Y-linked 3)
- ST6GAL1 (ST6 beta-galactoside alpha-2,6-sialyltransferase 1)
- GHRL (ghrelin and obestatin prepropeptide)
- INTS11 (integrator complex subunit 11)
- SDHAF2 (succinate dehydrogenase complex assembly factor 2)
- CHGA (chromogranin A)
- CD4 (CD4 molecule)
- LGALS1 (galectin 1)
- CYP1A2 (cytochrome P450 family 1 subfamily A member 2)
- BGLAP (bone gamma-carboxyglutamate protein)
- PRL (prolactin)
- RPSA (ribosomal protein SA)
- TXNRD2 (thioredoxin reductase 2)
- VCAM1 (vascular cell adhesion molecule 1)
- SULT1A1 (sulfotransferase family 1A member 1)
- RASSF1 (Ras association domain family member 1)
- SDHA (succinate dehydrogenase complex flavoprotein subunit A)
- CYP24A1 (cytochrome P450 family 24 subfamily A member 1)
- PICALM (phosphatidylinositol binding clathrin assembly protein)
- HNRNPDL (heterogeneous nuclear ribonucleoprotein D like)
- NID1 (nidogen 1)
- VEGFC (vascular endothelial growth factor C)
- GART (phosphoribosylglycinamide formyltransferase, phosphoribosylglycinamide synthetase, phosphoribosylaminoimidazole synthetase)
- FASLG (Fas ligand)
- CASQ2 (calsequestrin 2)
- HNRNPC (heterogeneous nuclear ribonucleoprotein C)
- GNB3 (G protein subunit beta 3)
- PTMS (parathymosin)
- CASQ1 (calsequestrin 1)
- AMELY (amelogenin Y-linked)
- ALPG (alkaline phosphatase, germ cell)
- ALPP (alkaline phosphatase, placental)
- ALPL (alkaline phosphatase, biomineralization associated)
- SLC6A7 (solute carrier family 6 member 7)
- IL22 (interleukin 22)
- TNFSF4 (TNF superfamily member 4)
- HRAS (HRas proto-oncogene, GTPase)
- GAS6 (growth arrest specific 6)
- SULT2B1 (sulfotransferase family 2B member 1)
- AMELX (amelogenin X-linked)
- NDRG1 (N-myc downstream regulated 1)

Gene list: nodular goiter
